GO term: receptor-mediated endocytosis of virus by host cell
Species: Macaca mulatta
Database: Gene Ontology annotations
Description: Any receptor-mediated endocytosis that is involved in the uptake of a virus into a host cell; successive instances of virus endocytosis result in the accumulation of virus particles within the cell.
Identifier: GO:0019065
Synonyms: receptor mediated endocytosis by host of virus particle; receptor mediated endocytosis of virus by host; receptor mediated endocytosis of virus particle by host; receptor-mediated endocytosis of virus by host; viral receptor mediated endocytosis; virus receptor-mediated endocytosis by host
Parent terms: is a receptor-mediated endocytosis; is a endocytosis involved in viral entry into host cell; part of symbiont entry into host cell
Child terms with annotated genes: clathrin-dependent endocytosis of virus by host cell (1)
Aspect: biological process
Evidence codes: IEA electronic annotation

Genes annotated directly: involved in, IEA (5):
CTSL, PIKFYVE, TPCN2, CAV2, EPS15

Further genes annotated to more specific terms (1):
- SIGLEC1 (sialic acid binding Ig like lectin 1)
